Organism: Homo sapiens
Source: Enrichr library DisGeNET
Set type: genes associated with a disease
Resource: https://www.disgenet.org

Genes (165):
APTX, PTK2, HIF1A, SF3B1, FGFR4, ASXL1, NOTCH2, TNFRSF10A, CHI3L1, KLF6, DCC, NDRG1, ABCB1, TNC, MMP9, ESR1, PIK3CB, IGFBP2, VIM, LATS2, PLAU, ATP1B2, FN1, NOTCH1, FGFR1,
NCOA3, KIT, SPP1, S100A4, HGF, MIB1, MTG1, WLS, RTEL1, GRIA1, HEY2, PDGFRA, MSH4, DMBT1, MAP2K1, FGFR2, YWHAE, SPINT2, PDGFRB, IDH1, SETD2, ATP23, ATRN, OLIG2, SLC12A2,
PEA15, CDK2, MMP2, MIR137, IDH2, MELK, KIAA1549, TSC22D1, CRYAB, ADM, CCN2, IGFBP5, TERT, GPR162, MKI67, RB1, MMP3, MIR335, VEGFA, BRAF, HMGA2, EGFR, LATS1, MYCN, NTRK2,
PAFAH1B1, ABR, MARCKSL1, BCL2, PTPN11, ITGAV, PIK3CA, CAMK2G, IL4, KIFC1, CD70, EGF, LRRN2, TIMP1, FGF2, PDPN, ALOX5, GSTP1, ASCL1, ADGRE5, PXN, ERCC1, ETS1, NDRG2, PTGDS,
MAP2K7, PTEN, TYMP, AR, KIF15, GFAP, GSTT1, HTC2, STAT3, PIK3CG, CD74, AKT1, KIF14, PGR, NF1, FOXM1, TOP2A, SERPINE1, CTSD, CD163, PRDX1, IL1RN, DUSP4, MDM2, ESR2,
CCND2, CYC1, SCG5, SETX, HEY1, TP53, DLG3, H3-3A, TET2, APOD, ABCC1, MMP25, CDKN2A, PIK3CD, F3, KRAS, MGMT, MAPK1, CCND1, EPHA1, VTN, COX8A, IFNB1, CDK4, ITGA5,
DLL3, DCX, TRBV20OR9-2, SOX2, MET, CDKN2B, HPSE, TFG, GRB2, ACVR1, ANXA2, SAI1, ATRX, GATA6, CAV1

Set: Anaplastic astrocytoma
